Organism: Danio rerio
Source: FishEnrichr library Anatomy GeneRIF Predicted zscore
Set type: genes predicted for the term from their co-expression with genes already linked to it

Genes (41):
lnx2b, nkx2.7, sox9a, ghrl, hoxb1a, st3gal7, pax6b, lgr4, hmmr, bhlha15, cldn5a, zeb1b, myo5b, slc2a2, msgn1, cdx1a, erbb3a, rax, frem1b, wnt5b, meox1, egr2b, flt4, scgn, dld,
myo1b, neurog1, pllp, bhmt, col4a5, fabp2, etsrp, sox18, olig4, foxa2, ascl1b, cemip2, kif11, hoxd4a, hey2, cd36

Gene set: acid secreting cell
